Organism: Homo sapiens
Source: miEAA, NPInter mature

microRNAs (6):
hsa-miR-3176, hsa-miR-1976, hsa-miR-4323, hsa-miR-24-2-5p, hsa-miR-631, hsa-miR-345-5p

microRNA set: PAQR7
